Organism: Macaca mulatta
Source: Gene Ontology annotations
Aspect: biological process
Evidence codes: IBA biological aspect of ancestor; IEA electronic annotation

Genes annotated directly (4):
- ACACB (acetyl-CoA carboxylase beta): involved in, IEA
- AKT1 (AKT serine/threonine kinase 1): involved in, IEA
- ETFBKMT (electron transfer flavoprotein subunit beta lysine methyltransferase): involved in, IEA; IBA
- PLIN5 (perilipin 5): involved in, IEA

GO term: negative regulation of fatty acid beta-oxidation
Any process that stops, prevents, or reduces the frequency, rate or extent of fatty acid beta-oxidation.
Identifier: GO:0031999
Synonyms: down regulation of fatty acid beta-oxidation; down-regulation of fatty acid beta-oxidation; downregulation of fatty acid beta-oxidation
Parent terms: is a regulation of fatty acid beta-oxidation; is a negative regulation of fatty acid oxidation; is a negative regulation of lipid catabolic process
Regulates: negatively regulates fatty acid beta-oxidation
